Organism: Caenorhabditis elegans
Source: Alliance of Genome Resources disease annotations
Evidence codes: IEA electronic annotation

Associated genes (2):
- top-2 (DNA topoisomerase 2 top-2): marker via orthology, IEA based on TOP2A (Hsa)
- cyd-1 (G1/S-specific cyclin-D): marker via orthology, IEA based on CCND1 (Hsa)

Disease: penile benign neoplasm
Identifier: DOID:11624
Parent terms: is a male reproductive organ benign neoplasm; is a Penile Neoplasms
